# bdh1

Organism: Homo sapiens
Source: Harmonizome dataset GeneRIF Biological Term Annotations
Set type: biological term
Association: gene-biological term associations from literature-supported statements describing functions of genes
Measurement: association by literature curation

3-hydroxybutyrate dehydrogenase, type 1. This gene encodes a member of the short-chain dehydrogenase/reductase gene family. The encoded protein forms a homotetrameric lipid-requiring enzyme of the mitochondrial membrane and has a specific requirement for phosphatidylcholine for optimal enzymatic activity. The encoded protein catalyzes the interconversion of acetoacetate and (R)-3-hydroxybutyrate, the two major ketone bodies produced during fatty acid catabolism. Alternatively spliced transcript variants encoding the same protein have been described. [provided by RefSeq, Jul 2008] (NCBI Entrez Gene Database, 622)

Genes (4):
ACAT1, BDH1, BDH2, OXCT1
